ABC-type putrescine transporter activity
Pseudomonas aeruginosa PAO1, Gene Ontology annotations

Catalysis of the reaction: putrescine(out) + ATP + H2O = putrescine(in) + ADP + phosphate + H+.

Identifier: GO:0015594
Parent terms: is a ABC-type polyamine transporter activity; is a putrescine transmembrane transporter activity
Aspect: molecular function
Evidence codes: IEA electronic annotation

Genes annotated directly (2):
- PA0603 (ABC transporter ATP-binding protein): enables, IEA
- PA0326 (ABC transporter ATP-binding protein): enables, IEA
